Organism: Homo sapiens
Source: Harmonizome dataset GTEx Tissue-Specific Aging Signatures
Set type: tissue sample
Association: gene-tissue sample associations by differential expression of gene across tissue samples
Measurement: gene expression by RNA-seq

Increased expression (250):
EDA2R, CYP26B1, DNAH11, MIR34AHG, EPB41L3, RADX, SKAP2, SPATA18, ARHGAP36, MYH8, PGR, BEX2, UNC13C, PHF21B, C2, FST, LMO3, CCDC171, SRRM1, VWCE, USP6, DIP2A, CHAD, COL19A1, PLXNB2,
SLC4A5, DLL1, NME9, MST1, CERKL, HTRA1, PCLO, SIPA1L1, ABCB1, CDH2, PCDHB13, FAM184B, CPXM2, PTGFR, TTLL3, ARMCX4, GGT1, PSD2, GOLGA8B, PCDHB14, PCDHB4, MYH3, MAPK8IP3, SRSF5, RTTN,
EPHA7, PLAT, WDR97, POLE, NPNT, TPCN2, DDX39B, MYO5C, CLK4, SRC, PTPRF, DZIP1L, CYP1B1, JAZF1, NOXA1, INF2, POLN, ITGA9, RHBDL1, IL15, CCDC8, MPZL2, PLCG2, EEF1A1, EPS8L2,
RBM5, PER3, GDA, PCBP1-AS1, PLSCR4, LOC730098, EFCAB7, GUSB, CDHR5, LTK, NOTUM, OBSL1, CP, CALML4, PCDH20, ARAP2, PCDHB10, KRT80, PLEKHA7, IGF2, FKBP10, FDXR, TMEM178A, MYRIP, AKAP12,
N4BP2L1, APOLTP, NCAPH2, AVPI1, PRKCZ-AS1, PDE1A, PCDHB12, OVGP1, GRK3, KIFC3, SCAT2, ELN, PCDH9, COBLL1, DOCK3, CENPT, PCDHGA9, PDIA2, RIMKLB, ZDHHC8, ASPRV1, ACAD11, ADGRB2, LGI4, STIM2,
DRD4, FBLN5, STC1, PCNX2, ACTC1, SMPD3, LINC01479, SNCG, FBLN7, VSTM4, ASAP1, RIN1, ALDH1A2, PODN, HECTD4, NPDC1, CPLANE1, LTB4R, PCDHB2, SSC5D, PLVAP, HLA-DPA1, SNX7, NRN1, LUM,
CDH11, KAZN, NT5E, SEMA3F, BEGAIN, ACBD4, CEP72, BORCS8-MEF2B, SAA1, GSN, PLCE1, CCN1, CD226, PDGFC, MFAP4, AFAP1, VCAM1, ISLR, H3-3A, SAA2, CCN5, RNPC3, CPS1, GLI3, SCARF2,
RBM33, NKTR, CTTNBP2NL, UHRF1, MGP, KDELR3, CHTF18, TMEM243, MIR3936HG, SLC13A3, ERBB3, EOLA1-DT, TNXB, LTBP2, ALX4, RUNX2, GPX8, SDR39U1, CCR10, TCEAL7, ETS2, BGN, MALL, PCDHGC3, COL25A1,
SFRP2, CMTM3, ATXN3, PCOLCE, L3MBTL4, EMX2, FAM184A, IDUA, PXDC1, FBLN2, COL6A2, ATP1A4, GREB1L, ANKRD36, CFAP70, SLC41A2, HMGA2-AS1, EPHA3, LRRK2, LIG1, MMP2, WBP1, PRRT2, PKD1P3, MED12L,
DLEU2, MORC4, MYO15A, PIK3R2, CCDC14, DDB2, LTB4R2, LDOC1, COL8A1, CFI, MDC1, HAUS5, HLA-DRB1, SELP, IRF3, FUBP1, PKMP3, MID1, BDKRB2, LAS1L, THBS4, TSTD1, LOC101927793, MFAP2, ZFYVE21

Decreased expression (250):
CENPV, H3C6, ELOA, SCYL3, GUCD1, CHUK, DPH3, GID4, MTIF2, MAIP1, LSM1, DNAJC7, SLC25A51, RPL23AP79, RNF10, PPP2R3C, MON1A, LLPH, DCUN1D5, FAM171A1, MTRF1L, COA6, CLIC6, ZDHHC4, DAAM2,
TYW2, NKAPD1, C6orf47, POMP, COP1, ADO, MOCS3, MTRF1, FYRD1, YKT6, STAMBP, KCTD18, TMEM184C, CMC2, OSBPL3, ZKSCAN5, FAM32A, FMNL1-DT, MFF, BLTP2, PDCD2, GLRX3, DESI1, EIF3J, GNPNAT1,
INTS13, NKIRAS2, TOR1B, UBE2L3, CANT1, SPIRE1, BOD1, TTI2, PPP1R11, ASNSD1, MTERF3, NSMAF, NGLY1, PSMA1, ABITRAM, MORN2, ZDHHC16, MRPL45, MRPS16, ATG4D, H2BC11, DHX32, YIPF1, STRADB, GRK6,
SIX2, ESRRA, NAA35, TSLIG1, SNX11, PCGF1, HK1, RUNDC1, COPS5, BLOC1S2, H2BC5, TRIAP1, LYSET, ATG5, GCC1, RHOD, YARS2, USP38, C8orf82, ISY1, KRT10-AS1, BMS1, MRPS5, MCUR1, TMEM186,
BCL7B, MATCAP2, BCDIN3D, UCHL3, GOLGA4, CCDC126, CNTF, CLP1, FAN1, PGBD4, CDC26, COG2, STK40, MRM1, DNAJC21, TAF13, SRXN1, IPO7, KCMF1, DYNLT1, BATF2, CHCHD4, SLC25A46, EIF4G1, FZD9,
BSCL2, SNAPC5, CMAS, SMIM20, SLC25A19, MRPS18B, E2F3, MICALL1, POP4, AREL1, CDC23, MTERF1, LINC00662, SMUG1, GCLM, SDF2, CENPN, PSMD12, AGGF1, TIGAR, RNF6, RNF14, RGP1, GTF2E1, METTL13,
PSMD14, EMC3, TNPO3, METTL23, EIF2AK4, HARS2, SLC25A38, BOLA1, TMEM120A, GALNT1, MED10, CHAC2, PC, TRMT10C, RAB5IF, TATDN1, ASB13, ZNF816, ZNF32, ZNF518B, ALG3, RNF130, AFG3L2, GTF2A2, REXO4,
DMRT2, C1orf56, ZNF174, POLR1D, CPSF2, ZNF407-AS1, PARS2, COA7, DHX16, FBXO6, DCAF5, GLUD1, RALGAPB, DERL2, SLC25A26, SLC25A15, LYPLA1, CTR9, GPN2, POLR3D, MTFMT, FABP3, NAA30, MAPKAP1, COA8,
SERPINB6, RAB11B-AS1, ETFRF1, CYB5R4, PABIR1, DNAJC14, BCL2L13, NFKBIB, PSMB5, TIPRL, MKLN1-AS, GGPS1, KLF14, CLPB, INPP5K, SENP3, SYS1, PTS, CEP20, DNAJC11, FAM20B, KBTBD8, INTS12, SCYL2, GBE1,
COASY, PRDM4, TBKBP1, SLC25A20, BNIP1, RMC1, PIH1D2, MID2, RWDD1, STOML2, ZNF622, TXNRD1, ZBTB39, METTL2A, PPP1R37, KEAP1, FBH1, TAF12-DT, PTCD1, SNX15, WRNIP1, RNF139, HSCB, QRSL1, NFE2L1

Gene list: GTEx Muscle 20-29 vs 60-69
aging signature described by "GTEx [Tissue] [Background Age] vs [Sample Age]" (Genotype Tissue Expression)
